# meiotic spindle disassembly

Organism: Caenorhabditis elegans
Source: Gene Ontology annotations
Aspect: biological process
Evidence codes: IMP mutant phenotype; NAS non-traceable author statement

The controlled breakdown of the spindle during a meiotic cell cycle.

Genes annotated directly (3):
- let-92 (Serine/threonine-protein phosphatase 2A catalytic subunit): involved in, IMP PMID:17218259
- mei-1 (Meiotic spindle formation protein mei-1): involved in, NAS PMID:10809666; IMP (happens during meiotic telophase II) PMID:23918937
- mei-2 (Meiotic spindle formation protein 2): involved in, NAS PMID:10809666

Complexes and other annotated entities (1):
- Katanin complex: involved in, NAS PMID:10809666

Identifier: GO:0051229
Synonyms: meiotic spindle breakdown; meiotic spindle catabolism; meiotic spindle degradation; spindle breakdown during meiosis; spindle degradation during meiosis; spindle disassembly during meiosis
Parent terms: is a meiotic spindle organization; is a spindle disassembly
